Disease: skin papilloma
Species: Drosophila melanogaster
Database: Alliance of Genome Resources disease annotations
Description: A skin benign neoplasm that is composed of epithelial cells and a fibrous stalk.
Identifier: DOID:3178
Synonyms: cutaneous papilloma; papilloma of skin; verruca; verrucas; wart; warts
Parent terms: is a Human papillomavirus infectious disease; is a papilloma; is a Benign Skin Neoplasms, Epithelial; is a Viral Skin Diseases
Child terms with annotated genes: anogenital venereal wart (9)
Evidence codes: IEA electronic annotation

Associated genes (3):
- Tehao (tehao): marker via orthology, IEA based on TLR2 (Hsa)
- Tl (Toll): marker via orthology, IEA based on TLR2 (Hsa)
- Toll-9 (Toll-9): marker via orthology, IEA based on TLR2 (Hsa)

Further genes annotated to more specific terms (6):
- conv (convoluted)
- csw (corkscrew)
- Myd88 (Myd88)
- FoxP (Forkhead box P)
- CG43366 (uncharacterized protein)
- Spn85F (Serpin 85F)
